Organism: Drosophila melanogaster
Source: FlyBase phenotype annotations (phenotypic class, or the anatomical structure affected)

Genes whose perturbation gives this phenotype (7):
- cos (costa): cos<V5> PMID:27747421; cos<V1> PMID:27747421
- Pka-C1 (Protein kinase, cAMP-dependent, catalytic subunit 1): Pka-C1<B3> PMID:9006081
- en (engrailed): en<57> (somatic clone) PMID:6152896; en<59> (somatic clone) PMID:6152896
- dsx (doublesex): dsx<hs.PF> (heat sensitive) PMID:8416836
- dpp (decapentaplegic): dpp<αTub84B.PG> PMID:27747421
- ix (intersex): ix<5> (ectopic) PMID:12448853
- wg (wingless): wg<l-16> PMID:9006081; wg<l-17> PMID:9006081

Phenotype: epandrial ventral lobe
Lobe ventral to the epandrial dorsal lobe and anterior to the epandrial posterior lobe. It contains about 22 long thin bristles.
Identifier: FBbt:00004842
Synonyms: lateral plate; pouch; toe
Parent terms: is a sclerite; is a integumentary specialization; is a male-specific anatomical entity; part of epandrium
